Set: High blood phosphate levels
Species: Homo sapiens
Database: Enrichr library DisGeNET
Set type: genes associated with a disease
Resource: https://www.disgenet.org

Genes (16):
- RYR1 (ryanodine receptor 1)
- GCM2 (GCM transcription factor 2)
- ZMPSTE24 (zinc metallopeptidase STE24)
- CASR (calcium sensing receptor)
- GNAS (GNAS complex locus)
- TBCE (tubulin folding cofactor E)
- GNAS-AS1 (GNAS antisense RNA 1)
- LMNA (lamin A/C)
- GNA11 (G protein subunit alpha 11)
- PGAP2 (post-GPI attachment to proteins 2)
- PDE4D (phosphodiesterase 4D)
- STX16 (syntaxin 16)
- FAM111A (FAM111 trypsin like peptidase A)
- PTH (parathyroid hormone)
- TNFRSF11B (TNF receptor superfamily member 11b)
- PRKAR1A (protein kinase cAMP-dependent type I regulatory subunit alpha)
